Organism: Homo sapiens
Source: Enrichr library BioPlex 2017
Set type: proteins that physically interact with the named protein or belong to its complex
Resource: http://bioplex.hms.harvard.edu/

Genes (37):
JMJD7-PLA2G4B, PBRM1, DPF3, SMARCA2, BICRA, ACTBL2, BCL7B, SMARCA4, BICRAL, BCL7A, ARID1B, ARID1A, SMARCD2, SMARCD3, ARID2, PHF10, PLCD1, DPF1, PADI3, SMARCC1, LRRC15, NUP50, PKP3, SS18L1, SELENBP1,
SS18, RELB, SMARCB1, BCL7C, SMARCC2, BRD7, DSG4, SMARCE1, BRD9, DPF2, DUSP14, ACTL6B

Set: SMARCD1
